Organism: Arabidopsis thaliana
Source: Gene Ontology annotations
Aspect: molecular function
Evidence codes: EXP inferred from experiment; IEA electronic annotation

Genes annotated directly (2):
- FAH1: enables, EXP PMID:22635113; IEA
- FAH2 (fatty acid hydroxylase 2): enables, EXP PMID:22635113; IEA

GO term: dihydroceramide fatty acyl 2-hydroxylase activity
Catalysis of the reaction: an N-(1,2-saturated acyl)sphinganine + 2 Fe(II)-[cytochrome b5] + 2 H+ + O2 = an N-[(2'R)-hydroxyacyl]sphinganine + 2 Fe(III)-[cytochrome b5] + H2O.
Identifier: GO:0102771
Synonyms: plant sphingolipid fatty acid 2-hydroxylase actitivy
Parent terms: is a fatty acid 2-hydroxylase activity
